GO term: monocarboxylic acid transport
Species: Saccharomyces cerevisiae S288C
Database: Gene Ontology annotations
Description: The directed movement of monocarboxylic acids into, out of or within a cell, or between cells, by means of some agent such as a transporter or pore.
Identifier: GO:0015718
Parent terms: is a carboxylic acid transport
Child terms with annotated genes: acetate transport (2); pyruvate transport (5); phosphoenolpyruvate transport (2); allantoate transport (2); lactate transport (1); biotin transport (1); pantothenate transmembrane transport (1); fatty acid transport (15); isopropylmalate transport (1); nicotinate transport (1)
Aspect: biological process
Evidence codes: IEA electronic annotation; IMP mutant phenotype

Genes annotated directly (3):
- RCH1 (Rch1p): involved in, IEA
- AQR1 (Aqr1p): involved in, IMP PMID:11922628
- YBT1 (bile acid-transporting ATPase YBT1): involved in, IMP PMID:9182565

Further genes annotated to more specific terms (30):
ADY2 CAT2 DAL5 FAA1 FAA2 FAA4 FAT1 FAT3 FEN2 FPS1 JEN1 MPC1 MPC2 MPC3 OAC1 PEX11 PRY1 PRY2 PRY3 PXA1 PXA2 RSB1 SEO1 SLY41 TNA1
VHT1 YAT1 YAT2 YIA6 YJL193W
